RNA polymerase III type 3 promoter sequence-specific DNA binding
Rattus norvegicus, Gene Ontology annotations

Binding to a sequence of DNA that is a part of a type 3 promoter that controls transcription by RNA polymerase III (Pol III). A type 3 Pol III promoter is composed of elements upstream of the transcription start site, including a TATA box. The human U6 snRNA gene has a type 3 promoter. Type 3 Pol III promoters have not been observed in S. cerevisiae.

Identifier: GO:0001006
Parent terms: is a RNA polymerase III cis-regulatory region sequence-specific DNA binding
Aspect: molecular function
Evidence codes: IBA biological aspect of ancestor; IEA electronic annotation; ISO sequence orthology; ISS sequence or structural similarity

Genes annotated directly (5):
- Brf2 (BRF2 general transcription factor 3B subunit): enables, ISS; IEA; ISO
- Mtor (mechanistic target of rapamycin kinase): enables, ISO
- Snapc3 (small nuclear RNA activating complex, polypeptide 3): enables, IBA
- Snapc4 (small nuclear RNA activating complex, polypeptide 4): enables, IBA
- Maf1 (MAF1 negative regulator of RNA polymerase III): enables, IEA; ISO
